# SNU-620

Organism: Homo sapiens
Source: Enrichr library DepMap CRISPR GeneDependency CellLines 2023
Set type: genes whose CRISPR knockout reduces the fitness of a cancer cell line
Resource: https://depmap.org/

Genes (460):
AARS2, MRPS35, KIF27, MRPL54, MRPL12, RHPN1, COX4I1, UFC1, CSDE1, SOS1, AGPAT2, FAF2, IFITM2, COA6, GET4, PTAR1, VPS29, STRN4, MUC20, NDUFA1, INTS15, PYCR3, BMPR1A, PFAS, ZDHHC20,
TMEM127, TSFM, LTF, SLC19A3, RHOF, CRAMP1, UBE2G2, SUPT7L, POTEH, SDHB, MRPS6, MDH2, MRPL16, NISCH, GET1, DNAJB6, NDUFAF3, NDUFA3, UBE2A, USP18, DLST, STX4, EFNA3, MMACHC, OR4S1,
FOXO3B, CBLL1, ARMCX6, BIRC6, BRCA2, PPP5C, PMVK, SHOC2, MBOAT4, PI4KB, TFB1M, SLC7A1, CNOT2, MRPL14, ATXN10, MRPL23, F3, AP1B1, EIPR1, CCDC88B, STXBP3, SULT1A1, MED23, MRPL24, ALG10B,
COX5B, SLC5A3, CMIP, MAPK6, DRG1, MKI67, MRPL48, GATAD2A, SPINT2, GFM2, MRPL44, MRPL40, AHCYL1, HARS2, ZNF236, SLC2A14, TACC3, COG7, IPPK, CIAO2A, INTS14, UFM1, ADAT3, RGP1, RBM15,
SEPHS2, RNF41, AKT1, IBA57, HOXA9, TOP3B, FPGS, UMPS, SAMD4B, HSD17B10, ZBTB12, GOLGA6B, FASTKD5, MARK2, TRIP6, EXOC8, FAM50A, MRPL42, PDCD6IP, AASDHPPT, RABIF, DARS2, ST6GALNAC6, COX11, GATC,
TMEM11, GPATCH1, NPEPPS, PARS2, MRPL2, MRPL17, HIGD2A, PDLIM7, MRPS33, RPUSD4, LCE1B, PSPC1, SCO1, PIK3CA, NSUN4, BCS1L, MRPL50, IMPDH2, TEN1, VTCN1, ATIC, RAB6A, PMM2, MTHFD1, POTEM,
MRPS9, MSL1, CTRB2, VPS4A, CEP55, UFL1, RMND1, MED7, COX15, HEXIM1, NDUFA8, TIMM17A, NMNAT1, COX10, TCF7L2, RFK, CTC1, SSBP1, SLC20A1, SLC2A1, TFAP4, LYPD2, ZNRD2, MTIF2, H2BC26,
NXT1, H3C11, RICTOR, RANBP3, NDUFA9, CCNC, FARS2, ANKRD49, CYC1, MRE11, TRAPPC13, GNL1, SMARCD1, STAT5B, UBL7, PTPN1, MRPS2, UGP2, UXS1, MRPS15, MRM3, NARS2, CTAGE9, EFR3A, ZFC3H1,
MINDY2, UQCRQ, EED, ATP5ME, BTAF1, KRAS, CITED2, C22orf39, KIFBP, AIFM1, RILP, KMT2A, STN1, OR7G2, HCCS, ZDHHC11, WARS2, SAR1A, TUFM, NDUFB8, VPS45, DMAC1, NSMCE1, TADA2B, DCP2,
SCO2, CTDNEP1, LRRC37A3, ZNF622, ERCC6L, SETDB1, MTFMT, RHOA, CLK2, TADA3, MED19, SLC3A2, MTR, FKBPL, RBM10, GFM1, MAPKAPK5, SUZ12, MRPL20, NDUFV1, DRAP1, EIF5B, NRBF2, ABHD15, UBA6,
THRAP3, TTC22, OTUB1, TAF5L, GATB, MRPS31, TAF9B, MTERF4, RARS2, ARPC2, TMX2, KRT33A, H3C3, MRPS27, IST1, USP17L13, ATP5MG, TWNK, ASCL4, CDK6, VPS52, SFR1, CBLN4, SURF1, GAGE12H,
EARS2, MTERF3, PTCD1, NDUFA10, MRPS17, KCTD2, GP1BB, TCERG1, MRPS30, MARCHF5, CNN2, MRPL46, TUBD1, HOXB13, FDFT1, MRPL13, CASC3, PPA2, GGTLC1, TMEM167A, FASTKD4, CEP350, COX6B1, TBX3, COXFA4,
CARF, PGM3, TOX4, ATP2B1, RBM12, KRTAP5-1, NOA1, LLGL2, DENND2D, QRSL1, TSC22D2, CAPS2, PPIH, COA5, NASP, RANBP1, C8orf33, TRMT10C, UBE2V1, MTG1, KIR3DL2, POT1, MATR3, TADA1, PRCC,
MRPL51, METTL17, KRABD5, LEMD3, VPS26A, HYCC2, TTC7A, MRPL3, LGALS9, MRPL47, HSF1, GATA4, MTRF1, C2orf42, COX14, ASF1A, NDUFS1, MRPL15, CANT1, AURKAIP1, KLF5, RAB7A, RABL2A, HECTD1, GPI,
CARS2, SIGLEC11, OR1E2, MYBL2, MRPL1, DNAJA1, E2F1, IREB2, COX6C, BRD9, TMEM126B, AGAP9, MRPS7, SLC25A26, MRPS18B, PLEKHM1, CAD, HTT, RAB11A, NDUFB2, ORC3, SLC15A3, DNAJC7, PDPR, ULBP3,
MIB1, NAMPT, INS, NDUFV2, STAT5A, CHD8, MRPS25, IER3IP1, MRM2, NDUFB11, ADSS2, MICOS10, FAM222B, CTNNB1, FXYD1, LARS2, EEF1AKMT3, MTA2, OR1D5, GOLGA6L6, C1QBP, FBXL6, TRIM28, RAB10, UQCR10,
MRPL9, MRPL18, RAB1A, TAF6L, MRPL22, ZFP36L2, DUSP4, KATNB1, USP17L10, GLB1, KLF3, ARF1, SLC7A5, NME6, USE1, REV1, NAV1, UCN, LIPT2, DERL2, LIAS, TUSC2, DCPS, LPCAT3, PRRC2A,
ASS1, COX18, ALG12, RNF31, BRAT1, DHODH, MFF, STAMBP, UBA5, RRAGA, DICER1, EHMT2, SGCA, NDUFS2, GART, AQP7, DUSP8, DDX28, ZNF217, BLTP2, LEMD2, UBE2Z, MRPS28, TBC1D10B, PNKP,
CAMLG, VPS4B, DLD, ERBB3, LAGE3, COA7, MZF1, PET117, SOX2, CAB39
